GO term: cellular response to reactive nitrogen species
Species: Mus musculus
Database: Gene Ontology annotations
Description: Any process that results in a change in state or activity of a cell (in terms of movement, secretion, enzyme production, gene expression, etc.) as a result of a reactive nitrogen species stimulus.
Identifier: GO:1902170
Parent terms: is a cellular response to nitrogen compound
Child terms with annotated genes: cellular response to nitric oxide (17)
Aspect: biological process
Evidence codes: IEA electronic annotation; IMP mutant phenotype; ISO sequence orthology; ISS sequence or structural similarity

Genes annotated directly (3):
- Map3k5 (mitogen-activated protein kinase kinase kinase 5): acts upstream of or within, IMP (occurs in fibroblast) PMID:18007661
- Stat6 (signal transducer and activator of transcription 6): involved in, ISO
- Thap4 (THAP domain containing 4): involved in, ISS; IEA; ISO

Further genes annotated to more specific terms (17):
- Aqp1 (aquaporin 1)
- Atp5f1a (ATP synthase F1 subunit alpha)
- Bcar1 (breast cancer anti-estrogen resistance 1)
- Ccna2 (cyclin A2)
- Cflar (CASP8 and FADD-like apoptosis regulator)
- Crk (Crk proto-oncogene, adaptor protein)
- Dpep1 (dipeptidase 1)
- Foxo1 (forkhead box O1)
- Gucy1b1 (guanylate cyclase 1, soluble, beta 1)
- Hnrnpd (heterogeneous nuclear ribonucleoprotein D)
- Kcnc2 (potassium voltage gated channel, Shaw-related subfamily, member 2)
- Mapk8 (mitogen-activated protein kinase 8)
- Mtr (5-methyltetrahydrofolate-homocysteine methyltransferase)
- Ptpn1 (protein tyrosine phosphatase, non-receptor type 1)
- Rasd1 (RAS, dexamethasone-induced 1)
- Thbs1 (thrombospondin 1)
- Traf2 (TNF receptor-associated factor 2)
